# GOBP_PLUS_END_DIRECTED_VESICLE_TRANSPORT_ALONG_MICROTUBULE

Organism: Homo sapiens
Source: MSigDB 2026.2.Hs, GO biological process

plus-end-directed vesicle transport along microtubule

Members (5):
FYCO1, KIF13A, KIF3A, KIF3B, KIFAP3

Exact source: GO:0072383
